GO term: glycolipid translocation
Species: Xenopus tropicalis
Database: Gene Ontology annotations
Description: The translocation, or flipping, of glycolipid molecules from one monolayer of a membrane bilayer to the opposite monolayer.
Identifier: GO:0034203
Parent terms: is a lipid translocation; is a glycolipid transport
Aspect: biological process
Evidence codes: IBA biological aspect of ancestor; ISS sequence or structural similarity

Genes annotated directly (1):
- rft1 (RFT1 homolog): acts upstream of or within, ISS | involved in, IBA
